Tarsal-Carpal Coalition Syndrome
Homo sapiens, Harmonizome dataset DisGeNET Gene-Disease Associations

An autosomal dominant disease that is characterized by fusion of the carpals, tarsals, and phalanges, short first metacarpals causing brachydactyly; and humeroradial fusion. (Human Disease Ontology, DOID_0050789)

Link: https://www.disgenet.org/browser/0/1/0/C1861305
Set type: disease
Association: gene-disease associations curated from genetic association studies
Measurement: genetic association by data aggregation from genome-wide association and other genetic association studies

Genes (242):
ABCB1, ABCC1, ABO, AGER, AHSA1, AIMP2, ALOX5, ANGPT1, ANGPT2, ANXA1, APAF1, AR, ARID1A, ASS1, BAX, BCL2, BDNF, BLCAP, BRAF, BRINP1, BSG, CA2, CABIN1, CAGE1, CAPG,
CAV1, CBX7, CCL2, CCL28, CCND1, CCR2, CCR5, CD200, CD200R1, CD44, CD80, CD82, CD86, CD99, CDH13, CDK1, CDK2, CDK4, CDKN1A, CDKN1C, CDKN2A, CDKN2B, CEP55, CHD6, CIB2,
CIP2A, CISH, CKAP4, CRK, CSF2, CTAG1A, CTAG1B, CTAGE1, CTNNB1, CXCL11, CXCL8, CYB5R3, DAB2, DAPK1, DCC, DGCR8, DICER1, DLGAP5, DNMT1, DNMT3A, DNMT3B, DOC2A, E2F1, E2F3, EGFR,
ELAVL3, ELK1, EPHB2, EPHB4, ERBB2, ERBB4, ESR1, EZH2, FEZ1, FGF2, FGFR3, FHIT, FLOT1, FLT1, FN1, GAPDH, GATA6, GLB1, GLI1, GLS, GNAS, GNB3, GRAP2, GSTA1, GSTM1,
GSTO1, GSTO2, GSTP1, GSTT1, HCRTR2, HERPUD1, HLA-A, HOXA13, HPGDS, HRAS, IFNG, IFT122, IGF1, IGF2, IGFBP3, IGFBP7, IL1B, IL2RA, IL4, IL6, ISG20, ITGB3, KCNH4, KCNH8, KIR3DL1,
KRT20, KRT8, LASP1, LCN1, LIAT1, LIN28A, LZTS1, MAGEB4, MAP2K7, MAPK1, MAPK14, MARCKSL1, MDM2, MGMT, MKI67, MLH1, MMP13, MMP2, MMP9, MOK, MRC1, MRPL28, MSH2, MSH6, MT-CO2,
MTHFR, MTR, MUC1, MZF1, NEDD9, NEU1, NEURL1, NF1, NME1, NOG, NOL3, NR2F1, NT5C2, NTRK2, NXT1, ODF4, PAX5, PAX8, PCDH10, PCNA, PEBP1, PLAU, PLAUR, PLK2, PMAIP1,
POLD1, POLDIP2, POSTN, POU5F1, PPM1D, PPP1R1A, PRAP1, PRKCA, PRLHR, PRSS8, PRTN3, PSCA, PTCH1, PTEN, PTGS2, RAF1, RB1, REEP5, RNF19A, RPE65, S100A12, S100A4, SEMA4D, SFXN1, SLC12A6,
SLC12A9, SLC25A20, SNAP25, SPAG9, SPAST, SPG11, SPG7, STMN1, SUB1, SYK, TBC1D9, TGFA, TGFB1, TGFBI, TGFBR1, TIMM8A, TM7SF2, TMOD4, TNKS, TP53, TP63, TRAP, TSC1, TYK2, UBIAD1,
UHRF1, UPK1B, UPK2, UPK3A, UPP2, UVRAG, VEGFA, VIM, VPS51, WLS, XRCC1, XRCC5, XRCC6, ZBTB7A, ZFYVE26, ZHX2, ZNF165
